Organism: Sus scrofa
Source: Gene Ontology annotations
Aspect: biological process
Evidence codes: IBA biological aspect of ancestor

Genes annotated directly (1):
- DHFR: involved in, IBA

GO term: dihydrofolate metabolic process
The chemical reactions and pathways involving dihydrofolate, the dihydroxylated derivative of folate.
Identifier: GO:0046452
Synonyms: dihydrofolate metabolism
Parent terms: is a folic acid-containing compound metabolic process; is a dicarboxylic acid metabolic process
